Organism: Aspergillus nidulans FGSC A4
Source: Gene Ontology annotations
Aspect: molecular function
Evidence codes: IEA electronic annotation

Genes annotated directly: enables, IEA (5):
- ANIA_00764 (intradiol ring-cleavage dioxygenase)
- ANIA_08566
- ANIA_09363 (intradiol ring-cleavage dioxygenase)
- ANIA_08998 (intradiol ring-cleavage dioxygenase)
- ANIA_04532 (intradiol ring-cleavage dioxygenase)

GO term: catechol 1,2-dioxygenase activity
Catalysis of the reaction: catechol + O2 = cis,cis-muconate.
Identifier: GO:0018576
Parent terms: is a oxidoreductase activity, acting on single donors with incorporation of molecular oxygen, incorporation of two atoms of oxygen
